Set: Best vitelliform macular dystrophy
Species: Homo sapiens
Database: Enrichr library Rare Diseases GeneRIF ARCHS4 Predictions
Set type: genes associated with a disease
Resource: https://www.ncbi.nlm.nih.gov/gene/about-generif

Genes (200):
MCRIP2 SFRP4 HSD17B1 SEC14L2 NTN3 AC004980.7 LSM12 RLBP1 HSD17B1P1 SPSB2 GALNT15 CA15P1 LRRC24 P4HA3 TLCD2 NRL SERPINF1 STRC FSCN2 CSNK1A1 RNF225 HYPK PDE6A CHP1 ROM1
SLC46A1 TULP1 TMEM33 EGFLAM EFEMP2 TLK1 ANTKMT COX20 TOR1AIP2 MFRP SLC1A7 SIGLEC11 RHO RAB11FIP3 LHX3 RCVRN ZNHIT2 COX18 IL17C FDPSP8 OR6L2P ACTL11P RAB26 SSPN ABCA4
ZNF814 KRT87P C11orf91 VIT PEX39 RPL15P4 MSLNL RGR ZNF446 PLTP PPP1CB FOXD4L3 FAAHP1 EIF4E TRIM41 TEX2 NQO2 RP11-481H12.1 HSPB6 IMPG1 DENND2B LCLAT1 DNASE1L2 VSTM5 SKP1
PLCH2 SLC39A12 DNAH17 SLC27A1 RTBDN KAZALD1 GNB3 GNAT1 AJM1 RPE65 FZR1 PRELP MYH15 ITGA10 DNAJC16 RP11-69H7.2 PANO1 KRT8P29 ZNF324 POMZP3 RORB RRH SAR1A DEPP1 RECQL4
CTSK RXRG ZNF79 RXFP4 CHRNG VSX2 DNAAF8 SPHK2 B3GALT4 PDC IFFO1 CSPG4P11 CSNK1D RP5-935K16.2 RTEL1-TNFRSF6B GSTT1 SLC10A5 TSPYL1 AP5S1 JMJD8 MYCN KANSL1L MLST8 BEST1 GGCX
RNF224 RCE1 TIGD5 HIGD1A SSC5D MAP3K12 SLC22A8 FREY1 RDH5 PDE6H DNAJC3 SLC16A4 E4F1 LENEP WFIKKN1 CGB7 CACUL1 COPS8 GXYLT2 BCO1 IGFBP6 MPZ GSTO2 ARHGDIA REEP3
AIPL1 CTD-2521M24.13 RBP3 ACBD4 CIMAP1B SLC68A1 ZSWIM4 FOXD4L1 PLAC9 ASPA AC006014.8 NUDT19 PCDHB11 OLA1P3 GPR37L1 C1QTNF5 CBFA2T2 PI16 USH2A FOXD4L4 TMC5 TAS1R3 METRN HSD17B14 DYNLT3
SFXN2 BEST4 FKBP9 CRX NNMT KCNV2 PRR25 EPYC ACP4 MCCD1 GPX3 P2RY11 AP000721.4 DRC9 PDE6G MSH4 RD3 CTB-60B18.10 DMPK PCARE GPR179 EYS CIMAP1A HEXIM1 PHPT1
